Cell type: MPP
Species: Homo sapiens
Database: xCell

Signature 1 from BLUEPRINT (46):
DPY19L4, ZNF219, DMAC2, TBC1D13, TIMCC, ALG8, DYNC2I1, PARP2, CAPRIN1, MED7, DPPA4, MRPS31, MLF2, HNRNPA3, TMEM147, ZNF282, NSMAF, ADCY3, ERG, TEC, TIE1, LSM5, TAOK3, P2RX1, SFXN3,
BAHCC1, CSTF2T, SPAG16, PTRH2, MRTFB, SERPINI2, UBA5, CALCOCO2, MACROH2A1, USP6, ATXN10, G6PC3, CENPO, CRHBP, SF3A3, HIBCH, PPM1F, TMEM70, ATP2C1, AGK, UMPS

Signature 2 from BLUEPRINT (80):
- ABO (ABO, alpha 1-3-N-acetylgalactosaminyltransferase and alpha 1-3-galactosyltransferase)
- AIF1 (allograft inflammatory factor 1)
- AKAP13 (A-kinase anchoring protein 13)
- AMD1 (adenosylmethionine decarboxylase 1)
- ANP32B (acidic nuclear phosphoprotein 32 family member B)
- ATP2C1 (ATPase secretory pathway Ca2+ transporting 1)
- ATP5PF (ATP synthase peripheral stalk subunit F6)
- AVP (arginine vasopressin)
- BTF3 (basic transcription factor 3)
- BZW2 (basic leucine zipper and W2 domains 2)
- CD164 (CD164 molecule)
- CDC123 (cell division cycle 123)
- CLNS1A (chloride nucleotide-sensitive channel 1A)
- CPA3 (carboxypeptidase A3)
- CRHBP (corticotropin releasing hormone binding protein)
- CRYGD (crystallin gamma D)
- DNTT (DNA nucleotidylexotransferase)
- DUT (deoxyuridine triphosphatase)
- EIF1B (eukaryotic translation initiation factor 1B)
- EIF3E (eukaryotic translation initiation factor 3 subunit E)
- EIPR1 (EARP complex and GARP complex interacting protein 1)
- ERCC8 (ERCC excision repair 8, CSA ubiquitin ligase complex subunit)
- ERLIN1 (ER lipid raft associated 1)
- ESYT1 (extended synaptotagmin 1)
- FAM30A (family with sequence similarity 30 member A)
- FANCA (FA complementation group A)
- GALR2 (galanin receptor 2)
- GGCT (gamma-glutamylcyclotransferase)
- HAUS5 (HAUS augmin like complex subunit 5)
- HINT1 (histidine triad nucleotide binding protein 1)
- IGLL1 (immunoglobulin lambda like polypeptide 1)
- IMP4 (IMP U3 small nucleolar ribonucleoprotein 4)
- INVS (inversin)
- ITGA9 (integrin subunit alpha 9)
- LRCH4 (leucine rich repeats and calponin homology domain containing 4)
- LSM1 (LSM1 homolog, mRNA degradation associated)
- MAP7D3 (MAP7 domain containing 3)
- MED7 (mediator complex subunit 7)
- MPL (MPL proto-oncogene, thrombopoietin receptor)
- MPO (myeloperoxidase)
- MTDH (metadherin)
- NAA80 (N-alpha-acetyltransferase 80, NatH catalytic subunit)
- NACA (nascent polypeptide associated complex subunit alpha)
- NFYA (nuclear transcription factor Y subunit alpha)
- NHP2 (NHP2 ribonucleoprotein)
- NOP53 (NOP53 ribosome biogenesis factor)
- NPM1 (nucleophosmin 1)
- NSFL1C (NSFL1 cofactor)
- NUP98 (nucleoporin 98 and 96 precursor)
- PCID2 (PCI domain containing 2)
- PIGF (phosphatidylinositol glycan anchor biosynthesis class F)
- PMPCB (peptidase, mitochondrial processing subunit beta)
- PPIH (peptidylprolyl isomerase H)
- PRTN3 (proteinase 3)
- PSMA2 (proteasome 20S subunit alpha 2)
- PSMA6 (proteasome 20S subunit alpha 6)
- RAG2 (recombination activating 2)
- RBBP7 (RB binding protein 7, chromatin remodeling factor)
- REV1 (REV1 DNA directed polymerase)
- RFC2 (replication factor C subunit 2)
- RNASE2 (ribonuclease A family member 2)
- RNASE3 (ribonuclease A family member 3)
- RPS24 (ribosomal protein S24)
- RPS3 (ribosomal protein S3)
- RSL24D1 (ribosomal L24 domain containing 1)
- SMARCC2 (SWI/SNF related BAF chromatin remodeling complex subunit C2)
- SNRPF (small nuclear ribonucleoprotein polypeptide F)
- SRBD1 (S1 RNA binding domain 1)
- TATDN2 (TatD DNase domain containing 2)
- TEC (tec protein tyrosine kinase)
- TERT (telomerase reverse transcriptase)
- TEX10 (testis expressed 10)
- TFB2M (transcription factor B2, mitochondrial)
- TMEM9B (TMEM9 domain family member B)
- TRH (thyrotropin releasing hormone)
- TTF1 (transcription termination factor 1)
- ZNF134 (zinc finger protein 134)
- ZNF32 (zinc finger protein 32)
- ZNF35 (zinc finger protein 35)
- ZNF639 (zinc finger protein 639)

Signature 3 from BLUEPRINT (62):
ABO, AKAP13, AMD1, ATP5PF, AVP, BTF3, BZW2, CLNS1A, CRHBP, CRYGD, CSPP1, DUT, EIF3E, ERCC8, ESYT1, FAM30A, FANCA, GALR2, GGCT, HAUS5, HINT1, IGBP1, IGLL1, IMP4, IMPDH2,
INVS, ITGA9, LRCH4, LSM1, MAP7D3, MED7, MPL, MPO, MTDH, NACA, NHP2, NSFL1C, NUBP2, NUP98, PCID2, PIGF, PPIH, PSMA2, PSMA6, RBBP7, RFC2, RNASE2, RPS24, RPS3, RSL24D1,
SNRPF, SRBD1, TATDN2, TERT, TEX10, TFB2M, TIMCC, TMEM9B, ZDHHC6, ZNF134, ZNF32, ZNF639

Signature 1 from ENCODE (16):
AVP, AZU1, CD164, CRHBP, DNTT, FAM30A, FLT3, IGLL1, ITGA9, LSM1, MPL, MPO, NUP98, RNASE2, SPN, VPREB3

Signature 2 from ENCODE (8):
- AVP (arginine vasopressin)
- CRHBP (corticotropin releasing hormone binding protein)
- FAM30A (family with sequence similarity 30 member A)
- FLT3 (fms related receptor tyrosine kinase 3)
- IGLL1 (immunoglobulin lambda like polypeptide 1)
- MPL (MPL proto-oncogene, thrombopoietin receptor)
- MPO (myeloperoxidase)
- VPREB3 (V-set pre-B cell surrogate light chain 3)

Signature 3 from ENCODE (8):
- AVP (arginine vasopressin)
- CRHBP (corticotropin releasing hormone binding protein)
- FAM30A (family with sequence similarity 30 member A)
- FLT3 (fms related receptor tyrosine kinase 3)
- IGLL1 (immunoglobulin lambda like polypeptide 1)
- MPL (MPL proto-oncogene, thrombopoietin receptor)
- MPO (myeloperoxidase)
- VPREB3 (V-set pre-B cell surrogate light chain 3)

Signature 1 from FANTOM (53):
JAK3 CPA3 PLCB2 ITGAL AVP DOK3 TRAF3IP3 CRHBP FAM30A SELPLG FLT3 PTPN6 PRTN3 HBD CD52 CSF3R HBB HDC SPN P2RX1 IKZF1 FCER1A CTSW ABO BAIAP3
ITGA9 ARHGAP15 ITGA2B DPEP2 PTPRCAP CD244 NKG7 MPO CIITA PTPN7 PIK3CG TSPAN32 CSF2RB AGAP2 GATA1 ACAP1 S1PR4 HLA-DOA OSM PRKCB IGLL1 GFI1B CD37 MPL KLF1
DPPA4 PTPRC MLC1

Signature 2 from FANTOM (59):
P2RX1, DOK3, ITGA9, LST1, DPPA4, ITGA2B, IRF5, ATP8B4, JAK3, ITGAL, AGAP2, TSPAN32, MLC1, HBB, TRAF3IP3, PIK3CG, FAM30A, SELPLG, CSF3R, SASH3, AVP, FLT3, MPL, DPEP2, IKZF1,
FCER1A, S1PR4, OSM, PRKCB, FMNL1, ABO, CRHBP, CD300A, CPA3, CD37, PLCB2, ARHGAP15, IGLL1, PTPRCAP, ACAP1, HBD, CSF2RB, PTPN7, BAIAP3, KLF1, SPN, HDC, NKG7, GATA1, PTPRC,
MPO, CTSW, CIITA, CD52, HLA-DOA, PRTN3, CD244, PTPN6, GFI1B

Signature 3 from FANTOM (32):
AGAP2, AVP, CD37, CD53, CPA3, CRHBP, CSF3R, CTSW, FAM30A, FCER1A, GFI1B, HBD, HLA-DOA, IGLL1, IKZF1, ITGA2B, LAIR1, MLC1, MPO, MYO1F, NCF4, NCKAP1L, OSM, P2RX1, PTPN7,
PTPRC, PTPRCAP, S1PR4, SASH3, SPI1, SPN, TSPAN32

Signature 1 from NOVERSHTERN (10):
- AVP (arginine vasopressin)
- CRHBP (corticotropin releasing hormone binding protein)
- ESYT1 (extended synaptotagmin 1)
- FAM30A (family with sequence similarity 30 member A)
- FLT3 (fms related receptor tyrosine kinase 3)
- IGLL1 (immunoglobulin lambda like polypeptide 1)
- MPL (MPL proto-oncogene, thrombopoietin receptor)
- MPO (myeloperoxidase)
- NUP98 (nucleoporin 98 and 96 precursor)
- VPREB3 (V-set pre-B cell surrogate light chain 3)

Signature 2 from NOVERSHTERN (8):
- AVP (arginine vasopressin)
- CRHBP (corticotropin releasing hormone binding protein)
- FAM30A (family with sequence similarity 30 member A)
- FLT3 (fms related receptor tyrosine kinase 3)
- IGLL1 (immunoglobulin lambda like polypeptide 1)
- MPL (MPL proto-oncogene, thrombopoietin receptor)
- MPO (myeloperoxidase)
- VPREB3 (V-set pre-B cell surrogate light chain 3)

Signature 3 from NOVERSHTERN (8):
AVP, CRHBP, FAM30A, FLT3, IGLL1, MPL, MPO, VPREB3
